Organism: Saccharomyces cerevisiae S288C
Source: Alliance of Genome Resources disease annotations
Evidence codes: IEA electronic annotation

Associated genes (3):
- TUB1 (alpha-tubulin TUB1): implicated via orthology, IEA based on TUBA3D (Hsa)
- TUB3 (alpha-tubulin TUB3): implicated via orthology, IEA based on TUBA3D (Hsa)
- VIP1 (inositol polyphosphate kinase VIP1): implicated via orthology, IEA based on Ppip5k2 (Mmu)

Disease: keratoconus
A corneal disease characterized by structural changes within the cornea causing it to thin and change, leading to a protruding conical shape.
Identifier: DOID:10126
Synonyms: conical cornea
Parent terms: is a corneal disease
